Organism: Mus musculus
Source: Enrichr library MGI Mammalian Phenotype Level 4 2024
Set type: genes associated with a phenotype
Resource: http://www.informatics.jax.org/

Genes (22):
- Angptl4 (angiopoietin-like 4)
- Bscl2 (BSCL2 lipid droplet biogenesis associated, seipin)
- C1qtnf2 (C1q and tumor necrosis factor related protein 2)
- Cav1 (caveolin 1, caveolae protein)
- Ccdc80 (coiled-coil domain containing 80)
- Cers6 (ceramide synthase 6)
- Cidea (cell death-inducing DNA fragmentation factor, alpha subunit-like effector A)
- Cidec (cell death-inducing DFFA-like effector c)
- Ctf1 (cardiotrophin 1)
- Ecscr (endothelial cell surface expressed chemotaxis and apoptosis regulator)
- Eprs1 (glutamyl-prolyl-tRNA synthetase 1)
- Fgf21 (fibroblast growth factor 21)
- G0s2 (G0/G1 switch gene 2)
- Mpg (N-methylpurine-DNA glycosylase)
- Pde3b (phosphodiesterase 3B, cGMP-inhibited)
- Plin1 (perilipin 1)
- Plin3 (perilipin 3)
- Plin5 (perilipin 5)
- Ptpn11 (protein tyrosine phosphatase, non-receptor type 11)
- Rasgrf1 (RAS protein-specific guanine nucleotide-releasing factor 1)
- Sertad2 (SERTA domain containing 2)
- Sik2 (salt inducible kinase 2)

Gene list: Enhanced Lipolysis MP:0008034
